Relations of Homo sapiens ZNF644 in MSigDB transcription factor motif sets, through Pathway Commons

ZNF644 has its expression controlled by CUX1; E2F1; E2F4; E4F1; ESRRA; FOXN1; FOXO4; GTF2A1; GTF2A2; GTF3A; HNF4A; LEF1; MAZ; NRF1; PCBP1; PITX2; RB1; RORA; SF1; SP1; SRF; SRY; TCF3; TFDP1; TFDP2.
ZNF644 has its expression controlled by YY1.